# joint laxity, short stature, and myopia

Organism: Xenopus tropicalis
Source: Alliance of Genome Resources disease annotations
Evidence codes: IEA electronic annotation

A syndrome characterized by joint laxity, short stature, and severe myopia with prominent eyes that has material basis in homozygous mutation in the GZF1 gene on chromosome 20p11.

Associated genes (1):
- gzf1 (GDNF inducible zinc finger protein 1): implicated via orthology, IEA based on GZF1 (Hsa)

Identifier: DOID:0070748
Synonyms: GZF1-related condition; JLSM
Parent terms: is a autosomal recessive disease; is a myopia; is a syndrome; is a Joint Instability; is a Multiple Abnormalities; is a Dwarfism
